leptin receptor activity
Rattus norvegicus, Gene Ontology annotations

Combining with the fat-cell specific hormone leptin and transmitting the signal from one side of the membrane to the other to initiate a change in cell activity.

Identifier: GO:0038021
Parent terms: is a cytokine receptor activity
Aspect: molecular function
Evidence codes: ISO sequence orthology; ISS sequence or structural similarity

Genes annotated directly (1):
- Lepr (leptin receptor): enables, ISS; ISO
